Pathway: Inositol Phosphate Metabolism
Species: Homo sapiens
Database: PathWhiz, Enrichment Map gene sets
Identifier: PW088427

Genes (12):
CG1846 Dmel\CG9391 INPP5E IP3K2 Ipk2 IPPK KLHL27 KLK3 l(1)G0196 Mipp1 NOS2 PPIP5K1
